GO term: calcium ion transport
Species: Aspergillus nidulans FGSC A4
Database: Gene Ontology annotations
Description: The directed movement of calcium (Ca) ions into, out of or within a cell, or between cells, by means of some agent such as a transporter or pore.
Identifier: GO:0006816
Synonyms: calcium transport
Parent terms: is a metal ion transport
Child terms with annotated genes: Golgi calcium ion transport (1); calcium ion import (5); calcium ion transmembrane transport (25); calcium ion import into cytosol (5)
Aspect: biological process
Evidence codes: IEA electronic annotation

Genes annotated directly: involved in, IEA (5):
ANIA_00471, ANIA_04814, ANIA_05743, ANIA_05821, pmr1

Further genes annotated to more specific terms (20):
- ANIA_01133 (Bax inhibitor-1 family protein)
- ANIA_02827 (uncharacterized protein)
- ANIA_02947 (putative phosphoinositide-specific phospholipase C)
- ANIA_04508 (protein bxiA)
- ANIA_05088 (cation-translocating P-type ATPase)
- ANIA_05167 (vWFA and PH domain-containing RING finger protein)
- ANIA_05367 (uncharacterized protein)
- ANIA_06053 (serine/threonine protein kinase)
- ANIA_06986 (calcium/hydrogen antiporter)
- ANIA_07173 (putative membrane bound cation transporter)
- ANIA_07510 (hydrogen/calcium exchanger domain-containing protein)
- ANIA_07571 (Mechanosensitive ion channel family)
- ANIA_08842 (protein mid1)
- ANIA_09146 (uncharacterized protein)
- ANIA_10250 (uncharacterized protein)
- cch1 (calcium channel protein CCH1)
- pmcA (calcium-transporting ATPase pmcA)
- pmcB (calcium-transporting ATPase pmcB)
- pmcC (putative calcium transporting ATPase (Pmc1))
- yvc1 (protein yvc1)
